Organism: Homo sapiens
Source: ChEA3 tissue library, lymphatic
Content: genes co-expressed with the factor in samples of this tissue

Co-expressed genes (300):
CUEDC1, MAPK3, SLC25A23, NME4, NHERF2, PLPPR2, RRAS, SOX18, HEBP1, TNS2, GRINA, GAS2L1, RAB5C, CTIF, RARA, SCARF2, MTSS2, LRP3, SNX21, OSGIN1, SHC2, PTMS, SDF4, DVL1, PCGF2,
AJM1, CASKIN2, CD151, ENKD1, PHYH, MXRA7, CITED4, RAB13, CYGB, CHST1, CIMAP1D, SORBS3, BRI3, FCGRT, PDLIM1, EFEMP2, TGFB1I1, OBSL1, VEGFB, NGF, BCAR1, PHC2, SH3BP4, CDC42EP1, TNXA,
NR2F2, CDC34, VASN, CHMP4B, OAF, CRTAP, RBPMS, PRKACA, ZNF467, ADISSP, PXDC1, TTYH3, MAP1LC3A, RHBDF1, UBAC1, POLR2C, LOXL1, NFIX, BMERB1, STBD1, MARCHF2, LTBR, ZYX, GAA, PALM,
SLC25A25, MGLL, RTL8C, CLEC4F, SMARCD3, PRRT1, MXRA8, CST3, AGTR1, SPR, TEAD4, MAP3K11, RXRA, SYNPO, C1QTNF4, SPNS2, NENF, COPZ2, TRAF7, RILP, CENPB, ARL4D, KLF15, SH3GL1, SLC22A23,
ITPK1, RCN3, PCDHB15, PROS1, BGN, IGFBP4, NPDC1, ALDH7A1, BCAM, ZCCHC24, TEAD2, C1orf115, PPDPF, WDR13, NNMT, PNKD, MMP23B, NTAN1, CDA, DDAH2, UBXN6, FAM89B, TPRG1L, HSPB8, HCFC1R1,
A4GALT, TCEAL4, PRKCSH, NFE2L1, EXD3, AC255361.1, CEBPB, CRACR2B, ACAP3, RTL8A, SHISA4, NACC2, SELENOW, FBXO17, NAGLU, MYOM1, ARHGEF15, COPS7A, MAPK11, LURAP1L, DEPDC7, PARVA, GP1BB, F10, ECHDC3,
RPH3AL, SERPING1, PDLIM7, MIR1915HG, AGAP3, RPSAP70, CDC42EP5, ISLR2, ALS2CL, WBP2, EPHX1, PANX2, H1-0, VAMP5, TSPAN4, TRMT61A, CYP21A1P, ABLIM2, TSR3, DUSP3, PLCD3, COXFA4L2, DAPK3, NFATC4, ARAP3,
GPX1, TCIM, PCDHGC3, SLC45A1, SLC66A2, SERPINB6, PGRMC1, CHLSN, DAP, SLC2A4RG, NSMF, PRKAG2, MT1E, HRAS, NUMBL, C1R, NDFIP1, NFIC, MOCS2, KDELR1, ARPC1A, NOL3, PLEKHH3, MSRB2, HYAL1,
TMEM37, HES4, SIRPA, VEGFC, NRBP2, FHL3, NKX3-2, C1RL, GPR107, S100A16, SELENOM, SMTN, NME3, TLE2, ITSN1, PGRMC2, MLLT1, RAB11B, BOK, MTUS1, TIMP2, WIZ, TPPP, ACTN1, INF2,
TMEM121, SHANK3, HSPB6, CD99L2, GNA11, CLIC2, LIMS2, CYB5R3, DNAJC30, MRAP2, CRYL1, RAMP2, IER5L, ARHGAP23, S100A3, LTBP4, PHLDA3, PAK4, S100A13, SEMA3F, ZDHHC1, SERTAD3, PIERCE1, COL18A1, MT1L,
SDC2, METRN, C1S, SYDE1, CLEC3B, RFNG, SP5, CCL15-CCL14, RBP1, ACSS2, SLC47A1P1, GSTA4, TNFAIP2, GRN, RAC1, PKDCC, HSPB2, SLC30A10, PLXNB1, DNAAF5, BAG1, KIAA2013, CFI, DOCK6, NACAD,
TRIP6, ADRA2C, ECI1, EHD2, KCNAB1, CXCL12, ACKR1, FAM174C, SPOCK1, LCN1, MANBAL, PCBP4, BCL7B, GPR137, ITLN1, KIF1C, PHPT1, TMOD1, RNF208, TNFSF12, HOXD8, PNPLA2, MGST2, FNDC4, MLF2

Transcription factor: ZNF358 (zinc finger protein 358)
